Gene list: termination of signal transduction
Species: Homo sapiens
Database: Harmonizome dataset GO Biological Process Annotations 2015
Description: The signaling process in which signal transduction is brought to an end rather than being reversibly modulated. (Gene Ontology, GO_0023021)
Link: http://amigo.geneontology.org/amigo/term/GO:0023021
Set type: biological process

Genes (42):
- AKAP10 (A-kinase anchoring protein 10)
- ARHGEF1 (Rho guanine nucleotide exchange factor 1)
- ARHGEF11 (Rho guanine nucleotide exchange factor 11)
- ARHGEF12 (Rho guanine nucleotide exchange factor 12)
- AXIN1 (axin 1)
- AXIN2 (axin 2)
- GBA1 (glucosylceramidase beta 1)
- GRK1 (G protein-coupled receptor kinase 1)
- GRK2 (G protein-coupled receptor kinase 2)
- GRK3 (G protein-coupled receptor kinase 3)
- GRK4 (G protein-coupled receptor kinase 4)
- GRK5 (G protein-coupled receptor kinase 5)
- GRK6 (G protein-coupled receptor kinase 6)
- GRK7 (G protein-coupled receptor kinase 7)
- MYH9 (myosin heavy chain 9)
- PRKCD (protein kinase C delta)
- RGS1 (regulator of G protein signaling 1)
- RGS10 (regulator of G protein signaling 10)
- RGS11 (regulator of G protein signaling 11)
- RGS12 (regulator of G protein signaling 12)
- RGS13 (regulator of G protein signaling 13)
- RGS14 (regulator of G protein signaling 14)
- RGS16 (regulator of G protein signaling 16)
- RGS17 (regulator of G protein signaling 17)
- RGS18 (regulator of G protein signaling 18)
- RGS19 (regulator of G protein signaling 19)
- RGS2 (regulator of G protein signaling 2)
- RGS20 (regulator of G protein signaling 20)
- RGS21 (regulator of G protein signaling 21)
- RGS22 (regulator of G protein signaling 22)
- RGS3 (regulator of G protein signaling 3)
- RGS4 (regulator of G protein signaling 4)
- RGS5 (regulator of G protein signaling 5)
- RGS6 (regulator of G protein signaling 6)
- RGS7 (regulator of G protein signaling 7)
- RGS8 (regulator of G protein signaling 8)
- RGS9 (regulator of G protein signaling 9)
- RGSL1 (regulator of G protein signaling like 1)
- SMPD1 (sphingomyelin phosphodiesterase 1)
- SNX13 (sorting nexin 13)
- SNX14 (sorting nexin 14)
- SNX25 (sorting nexin 25)
